Organism: Canis lupus familiaris
Source: Gene Ontology annotations
Aspect: molecular function
Evidence codes: IBA biological aspect of ancestor; IEA electronic annotation; ISS sequence or structural similarity

Genes annotated directly (9):
- ATF4 (activating transcription factor 4): contributes to, IEA | enables, IEA
- MYC (MYC proto-oncogene, bHLH transcription factor): enables, ISS; IBA
- POU1F1 (POU class 1 homeobox 1): enables, IEA; ISS; IBA
- SOX9 (SRY-box transcription factor 9): enables, IBA; IEA; ISS
- NR4A1 (nuclear receptor subfamily 4 group A member 1): enables, ISS; IBA; IEA
- TFAP2B (transcription factor AP-2 beta): enables, IEA; ISS
- FOXI3 (forkhead box I3): enables, IBA; IEA; ISS
- TP53 (tumor protein p53): enables, IEA; ISS; IBA
- ARNT (aryl hydrocarbon receptor nuclear translocator): contributes to, IEA | enables, IBA

Genes annotated directly: enables, IBA (96):
ZSCAN10, STAT5A, BMAL1, LOC479185, ZNF34, LOC106559183, ZNF169, ZNF70, ZNF260, GATAD2A, LOC106558999, LOC102155336, CTSK, ZNF574, ZKSCAN4, SP4, STAT4, ZNF334, LOC488951, HES7, HES3, ZNF286A, RBPJL, PRDM2, LOC100682968,
ZSCAN31, ZNF35, LOC106559057, MYCN, A0A8I3RZN4, A0A8I3N3C2, LOC102151838, CC2D1B, ZNF189, PLAG1, ZNF23, ZNF341, ZNF180, ZNF10, ZNF404, LOC111098992, LOC119881384, ZKSCAN1, ZNF596, LOC484365, ZNF777, LOC102152102, ZNF300, ZFP14, ZNF12,
A0A8I3P2U0, CC2D1A, ZNF174, ZNF623, ZNF143, ZNF713, ZNF408, ZFP90, ZNF22, A0A8I3P7F0, ZFP37, PEG3, HES5, ZNF461, ZSCAN1, LOC100685048, ZNF250, ZNF792, LOC100684878, LOC100856603, ZNF248, ZNF396, ZNF529, ZNF619, PLAGL2,
A0A8I3MJY7, EBF3, EBF2, LOC100686571, ZFP3, EBF1, HELT, HES2, ZNF146, ZNF507, A0A8I3SB09, BMAL2, A0A8I3P9J8, A0A8I3MH75, ZBTB41, ZNF322, LOC482454, LOC119875988, ZKSCAN5, ZNF275, HES6

Genes annotated directly: enables, IBA; IEA (456):
TBR1, PURA, CDC5L, BHLHE41, MYF6, GLIS1, ZNF252, DMRTA1, NFKB2, SIX6, A0A8I3MZV1, SP6, SALL1, OSR2, LOC111089966, TBX4, ZNF197, ZNF239, MYBL1, ZNF135, ZHX2, ZNF496, LBX2, NEUROD4, TP63,
E2F1, TFDP2, HNF1A, CEBPB, MXD4, EGR1, LOC484590, USF2, FIGLA, FOXK2, ZNF621, A0A8I3MVY1, ETV3, ZBTB18, FOXE3, MESP2, FOXI1, ZSCAN22, TBX19, OSR1, ZNF853, TBX5, KLF11, MAFK, FOXA1,
BACH1, ZNF646, FOXF2, BHLHE22, TBX6, LOC100683783, ZNF184, ZNF19, NACC1, NFATC1, TBX10, LOC100685462, ZFP42, E2F4, GCM2, FOS, ZNF24, NACC2, DACH1, TCF24, FEV, NFATC4, KLF13, RFX6, ZNF654,
DMRT1, LOC482280, FOXL3, GATA6, FOXA3, NFATC2, PAX5, TCF7L1, NEUROG3, SOX6, ATF1, GLIS2, GATA1, NEUROD1, RUNX1, ZBTB17, GLI3, ERF, NEUROD6, MXD3, SKIL, SPIC, HLF, ZNF304, SKI,
LOC119863904, E2F2, KLF10, SNAI3, LOC119871425, ZNF217, ZNF575, SOX10, KLF2, CREM, ONECUT3, CREB3, HNF1B, SP9, A0A8I3MJY8, JUN, SPDEF, SP1, BHLHE40, DMRT2, ZNF157, ZNF516, SOX8, NFXL1, MYBL2,
ZBTB4, IRF1, A0A8I3S5F4, ZNF205, SNAI2, MITF, SMAD5, TSHZ1, FOXC2, MAFF, ZNF133, E2F3, FOXN1, POU6F2, ZNF449, GCM1, SPI1, SOX30, ZNF316, ETV1, SALL2, KLF16, EGR3, FOXD3, ZNF274,
LOC119879597, MAFA, FOXO1, MEF2D, A0A8I3N2A5, MXI1, A0A8I3SAV6, FOXD1, LOC611670, GLI2, CIC, ZBTB39, ZBTB7B, ZNF263, PAX1, ZIC2, FOXE1, FOXF1, TSHZ2, ZNF394, TCF12, KLF1, LOC119863913, STAT6, ELF4,
TCF21, MAFB, RFX7, E2F8, SKOR1, ZNF329, RFX2, CREB3L3, FOXA2, MLXIP, A0A8I3NGH3, NEUROG1, ZNF317, TCF23, DMRTA2, NPAS1, CREBRF, ONECUT1, ZBTB9, ERFL, CREB3L2, ZNF775, ZNF510, FOXC1, ZNF485,
FOXJ1, SALL4, ZNF79, TWIST2, ZNF501, KLF15, ZNF790, ZKSCAN8, STAT3, LOC102157134, ZNF281, LOC106559648, FOXD2, ZNF8, ZBTB40, PROX1, LOC119876014, MYT1, KLF18, MSC, FOXB1, TEAD3, LOC100685630, ZSCAN25, NFAT5,
ZHX1, MGA, ETV5, MEF2B, OLIG1, ETV6, ETS2, ZNF362, PRDM4, CSRNP3, LOC609817, ZIC5, MYOD1, PAX9, TFEB, NFX1, ZFP41, LOC100686431, TCF4, ZNF517, ZNF502, SCRT2, EOMES, ZNF624, HINFP,
KLF17, ZNF219, ZNF691, ZBTB10, ZBTB2, E2F5, EPAS1, FOXO4, NFE2L2, E2F6, ZNF556, CSRNP2, IRF6, SMAD4, ELK4, DMRT3, MLX, SP100, ZSCAN12, HOMEZ, NEUROD2, HIVEP1, ATOH1, RFX5, ZNF292,
ZNF875, ELF2, NEUROG2, ZKSCAN2, YY1, E2F7, WIZ, TBX21, A0A8I3PXD3, FOXL1, DMTF1, ASCL4, FOXO3, OLIG2, A0A8I3MNB4, FOSL1, ZNF354B, ZNF18, MAZ, GABPA, BACH2, ZNF140, PURG, ZBTB3, TEAD4,
ATF2, PRDM5, KLF3, ZNF597, A0A8I3MLV4, ZSCAN30, VEZF1, ZBTB42, PAX8, ZNF660, SP3, SIX3, CREB3L4, ZBTB8A, ZNF114, MYF5, NR4A2, WT1, ELF3, BHLHE23, MSGN1, ZNF500, RELB, MLXIPL, ZNF835,
ZSCAN26, SIM1, ZBTB46, ZIC1, MZF1, HIF1A, ZFP28, ATMIN, MYOG, ZNF287, SOHLH1, LOC484559, MAFG, CREB3L1, NFE2, NFYB, TBX15, JUND, A0A8I3MCV7, FOXJ3, ZNF7, RELA, TBX20, FOXI2, USF1,
HIVEP3, TCF7L2, ATOH7, A0A8I3PUR9, SMAD2, SCRT1, ZSCAN4, ZNF280D, GLIS3, ZNF483, IRF3, ZBTB43, ZFP1, SALL3, HEYL, ELF1, OVOL1, LOC119878743, HEY2, ZBTB7A, ST18, NR4A3, ATF3, ELK1, FOXO6,
KLF7, SP5, ONECUT2, SATB2, TBX1, PRDM15, ZSCAN2, FOXK1, NPAS3, JUNB, ZNF75D, FOXJ2, LOC484969, CEBPG, ZNF444, ERG, FERD3L, ZNF689, FOXB2, DMRTB1, LEF1, ZHX3, ZNF397, HAND2, SKOR2,
LOC484934, NOBOX, ATF6, MESP1, NFIC, ZNF555, ZNF280B, SIM2, SP110, ASCL2, ZNF664, ZNF583, STAT2, ZNF436, TCFL5, EGR4, ZBTB49, PTF1A, TCF7, ZEB1, BATF3, ZNF793, HIC1, ZSCAN16, ZBTB47,
ZBTB22, BATF, NPAS4, HAND1, A0A8I3P1W6, A0A8I3PI78, TEAD2, ASCL1, ETV3L, KLF9, LOC119881538, ZNF283, XBP1, LOC102154915, RLF, CEBPE, POU6F1, ZSCAN29, FOXS1, TFAP4, NRL, TCF15, ZNF599, REL, CSRNP1,
OVOL3, NFE2L3, MNT, ELF5, HIVEP2, KLF14

Genes annotated directly: enables, IEA (291):
A0A8I3MD81, A0A8I3MGZ1, A0A8I3MKG0, A0A8I3MMA4, A0A8I3MSZ9, A0A8I3MU03, A0A8I3MUP8, A0A8I3MV83, A0A8I3NHH2, A0A8I3NZU7, A0A8I3P0X2, A0A8I3P559, A0A8I3RV79, A0A8I3S165, A0A8I3S2G7, A0A8I3S3M4, A0A8I3S522, A0A8I3SCL8, ADNP, AIRE, ALX1, ALX4, ARID3C, ARX, ASCL5,
ATF6B, BARX1, BATF2, BBX, BCL6, BCL6B, CARF, CASZ1, CDX1, CDX2, CDX4, CREB1, CTCFL, DBP, DBX1, DBX2, DEAF1, E4F1, EBF4, EGR2, EHF, ELK3, ETS1, ETV2, ETV4,
ETV7, FEZF2, FLI1, FOSL2, FOXP1, FOXP2, FOXP3, FOXP4, GFI1, GFI1B, GLI1, GRHL3, HBP1, HESX1, HEY1, HHEX, HIC2, HIF3A, HLX, HNF4A, HOXA11, HOXA9, HOXB3, HOXB8, HOXB9,
HOXC12, HOXD12, HOXD9, HSF4, IRF2, IRF4, IRF5, IRF8, IRX1, IRX2, IRX5, JDP2, KLF12, KLF4, KLF5, KLF6, LHX6, LHX9, LMX1B, LOC100684414, LOC100685292, LOC100686099, LOC100686484, LOC100686622, LOC100688087,
LOC100855887, LOC102152013, LOC102152670, LOC119865621, LOC119870868, LOC119870872, LOC119870876, LOC476394, LOC482938, LRRFIP1, MAF, MEF2A, MEF2C, MEIS1, MEOX1, MNX1, MXD1, MYB, MYNN, MYT1L, NFATC3, NFE2L1, NFIA, NFIB, NFIX,
NFKB1, NFYC, NKX2-2, NKX2-5, NOTO, NR1H2, NR1H3, NR2E1, OTP, OVOL2, PATZ1, PAX2, PAX6, PBX1, PBX2, PBX3, PDX1, PITX1, PITX2, PITX3, POGZ, POU2F1, PPARA, PPARD, PRDM12,
PROX2, RARB, RARG, RFX1, RFX3, RFX4, RFX8, RUNX2, RUNX3, SATB1, SIX1, SIX5, SMAD1, SMAD3, SMAD9, SNAI1, SOHLH2, SOX11, SOX12, SOX13, SOX14, SOX15, SOX17, SOX18, SOX4,
SOX5, SOX7, SP140, SP2, SP8, SPIB, SREBF1, SREBF2, STAT1, TAL1, TBX18, TBX2, TBX3, TCF3, TEAD1, TEF, TFAP2A, TFAP2C, TFAP2D, TFAP2E, TFDP1, TFEC, THRB, TP73, TSHZ3,
UNCX, VAX2, VSX1, VSX2, ZBTB1, ZBTB11, ZBTB12, ZBTB14, ZBTB16, ZBTB20, ZBTB21, ZBTB25, ZBTB32, ZBTB33, ZBTB34, ZBTB35, ZBTB37, ZBTB38, ZBTB5, ZBTB6, ZBTB7C, ZBTB8B, ZEB2, ZFAT, ZFP69B,
ZFP91, ZFP92, ZFX, ZIC3, ZIC4, ZIM2, ZNF112, ZNF132, ZNF200, ZNF213, ZNF214, ZNF215, ZNF236, ZNF268, ZNF280C, ZNF282, ZNF311, ZNF32, ZNF333, ZNF350, ZNF354A, ZNF358, ZNF367, ZNF383, ZNF398,
ZNF41, ZNF410, ZNF432, ZNF45, ZNF451, ZNF460, ZNF484, ZNF524, ZNF536, ZNF550, ZNF567, ZNF572, ZNF576, ZNF579, ZNF580, ZNF581, ZNF609, ZNF628, ZNF629, ZNF639, ZNF641, ZNF644, ZNF648, ZNF662, ZNF667,
ZNF668, ZNF683, ZNF71, ZNF710, ZNF711, ZNF740, ZNF746, ZNF76, ZNF768, ZNF770, ZNF774, ZNF782, ZNF783, ZNF785, ZNF787, ZNF865

Genes annotated directly: enables, IEA; IBA (151):
POU4F1, MSX2, HOXA5, CUX1, EMX1, NKX1-2, HOXA2, EVX1, HOXA1, VENTX, HOXC11, LOC119868502, IRX6, LHX8, NKX2-1, ISL1, OTX2, POU3F4, BARHL2, TAL2, SIX2, NKX6-3, GATA2, HOXB6, LHX2,
ZFHX2, TLX1, TBXT, TWIST1, NHLH1, RARA, HOXA4, LOC481034, SRF, HOXD4, ISX, HOXD3, POU4F2, LYL1, GBX1, LBX1, POU2F2, HMX3, HOXA7, ZFHX4, DLX1, BSX, SHOX, PHOX2B, RAX2,
NKX3-2, NANOG, FOSB, HOXB5, HOXC8, HOXB7, TLX2, TFE3, POU2F3, DLX4, HOXB13, NKX2-6, DLX5, GBX2, POU3F1, HOXD1, GSC2, HMX2, NKX2-8, HOXB2, NKX3-1, DRGX, EN2, HOXC4, PAX3,
PROP1, CUX2, DLX2, LOC487079, GATA5, GSC, HOXD10, HOXC13, NKX2-4, DMBX1, ESX1, POU5F1, ALX3, NKX6-1, GATA3, EMX2, HOXC5, MIXL1, PRRX2, A0A8I3PVQ3, ZNF331, A0A8I3NSN9, PAX4, HOXC10, DLX6,
HMX1, IRX4, NKX1-1, LOC119870089, LHX4, POU3F3, LHX3, VAX1, LHX5, GATA4, MEOX2, TLX3, RAX, EVX2, GSX2, ZFHX3, CRX, PAX7, SHOX2, MSX1, POU4F3, OTX1, ISL2, LOC481709, DPRX,
LMX1A, DLX3, NKX6-2, LOC106558942, HOXA13, HOXA10, NKX2-3, GSX1, HOXB4, CLOCK, PHOX2A, EN1, HOXD13, HOXB1, POU3F2, HOXA3, IRX3, NPAS2, HOXA6, HOXC6, PRRX1, ANHX, BARHL1, SIX4, LHX1,
BARX2

Shown not to apply (3):
- LOC491957 (doublesex- and mab-3-related transcription factor C2): enables, IBA
- PASD1 (PAS domain containing repressor 1): enables, IBA
- DMRTC2 (DMRT like family C2): enables, IBA

Further genes annotated to more specific terms (135):
- A0A8I3MEU5
- A0A8I3ML65
- A0A8I3MSC0
- A0A8I3MSW4
- A0A8I3MT66
- A0A8I3MTG6
- A0A8I3MTI1
- A0A8I3MUU5
- A0A8I3MV54
- A0A8I3MYD1
- A0A8I3P1G5
- A0A8I3P8M2
- A0A8I3RS26
- ABHD2 (abhydrolase domain containing 2, acylglycerol lipase)
- AEBP1 (AE binding protein 1)
- AHR (aryl hydrocarbon receptor)
- AHRR (aryl hydrocarbon receptor repressor)
- AR (androgen receptor)
- ATF5 (activating transcription factor 5)
- BCL11A (BCL11 transcription factor A)
- BCL11B (BCL11 transcription factor B)
- CTCF (CCCTC-binding factor)
- DDIT3 (DNA damage inducible transcript 3)
- ESR1 (estrogen receptor 1)
- ESR2 (estrogen receptor 2)
- ESRRA (estrogen related receptor alpha)
- ESRRB (estrogen related receptor beta)
- ESRRG (estrogen related receptor gamma)
- FOXH1 (forkhead box H1)
- FOXR1 (forkhead box R1)
- GMEB1 (glucocorticoid modulatory element binding protein 1)
- GPER1 (G protein-coupled estrogen receptor 1)
- GRHL1 (grainyhead like transcription factor 1)
- GRHL2 (grainyhead like transcription factor 2)
- GTF2IRD1 (GTF2I repeat domain containing 1)
- GZF1 (GDNF inducible zinc finger protein 1)
- HNF4G (hepatocyte nuclear factor 4 gamma)
- HSF2 (heat shock transcription factor 2)
- IKZF3 (IKAROS family zinc finger 3)
- INSM2 (INSM transcriptional repressor 2)
- KCNIP3 (potassium voltage-gated channel interacting protein 3)
- KMT2D (lysine methyltransferase 2D)
- LOC100682666 (RE1-silencing transcription factor-like)
- LOC102156679 (zinc finger protein 850-like)
- LOC111089988 (zinc finger protein 677-like)
- LOC119868751 (zinc finger X-chromosomal protein-like)
- LOC484341 (zinc finger protein 268-like)
- LOC486787 (zinc finger protein 248)
- LOC607038 (bile acid receptor-like)
- MEIS2 (Meis homeobox 2)
- MTF1 (metal regulatory transcription factor 1)
- NFYA (nuclear transcription factor Y subunit alpha)
- NKRF (NFKB repressing factor)
- NR1D1 (nuclear receptor subfamily 1 group D member 1)
- NR1D2 (nuclear receptor subfamily 1 group D member 2)
- NR1H4 (nuclear receptor subfamily 1 group H member 4)
- NR1I2 (nuclear receptor subfamily 1 group I member 2)
- NR1I3 (nuclear receptor subfamily 1 group I member 3)
- NR2C1 (nuclear receptor subfamily 2 group C member 1)
- NR2C2 (nuclear receptor subfamily 2 group C member 2)
- NR2E3 (nuclear receptor subfamily 2 group E member 3)
- NR2F6 (nuclear receptor subfamily 2 group F member 6)
- NR3C1 (nuclear receptor subfamily 3 group C member 1)
- NR3C2 (nuclear receptor subfamily 3 group C member 2)
- NR5A1 (nuclear receptor subfamily 5 group A member 1)
- NR5A2 (nuclear receptor subfamily 5 group A member 2)
- NR6A1 (nuclear receptor subfamily 6 group A member 1)
- OR51E2 (olfactory receptor family 51 subfamily E member 2)
- PAQR7 (progestin and adipoQ receptor family member 7)
- PAQR8 (progestin and adipoQ receptor family member 8)
- PDE3A (phosphodiesterase 3A)
- PGR (progesterone receptor)
- PLAGL1 (PLAG1 like zinc finger 1)
- PLSCR1 (phospholipid scramblase 1)
- PPARG (peroxisome proliferator activated receptor gamma)
- PRDM1 (PR/SET domain 1)
- PRDM16 (PR/SET domain 16)
- RBPJ (recombination signal binding protein for immunoglobulin kappa J region)
- REPIN1 (replication initiator 1)
- REST (RE1 silencing transcription factor)
- RFXANK (regulatory factor X associated ankyrin containing protein)
- RORA (RAR related orphan receptor A)
- RORB (RAR related orphan receptor B)
- RORC (RAR related orphan receptor C)
- RPS3 (ribosomal protein S3)
- RREB1 (ras responsive element binding protein 1)
- RXRA (retinoid X receptor alpha)
- RXRB (retinoid X receptor beta)
- RXRG (retinoid X receptor gamma)
- SAMD7 (sterile alpha motif domain containing 7)
- SOX21 (SRY-box transcription factor 21)
- SOX3 (SRY-box transcription factor 3)
- SRY (sex determining region Y)
- TFCP2 (transcription factor CP2)
- TFCP2L1 (transcription factor CP2 like 1)
- TFCP2L6 (transcription factor CP2 like 6)
- TGIF1 (TGFB induced factor homeobox 1)
- TGIF2 (TGFB induced factor homeobox 2)
- TGIF2LX (TGFB induced factor homeobox 2 like X-linked)
- THRA (thyroid hormone receptor alpha)
- UBP1 (upstream binding protein 1)
- USF3 (upstream transcription factor family member 3)
- VDR (vitamin D receptor)
- ZBED1 (zinc finger BED-type containing 1)
- ZBED2 (zinc finger BED-type containing 2)
- ZBED4 (zinc finger BED-type containing 4)
- ZBED6 (zinc finger BED-type containing 6)
- ZC3H4 (zinc finger CCCH-type containing 4)
- ZC3H6 (zinc finger CCCH-type containing 6)
- ZFP62 (ZFP62 zinc finger protein)
- ZGPAT (zinc finger CCCH-type and G-patch domain containing)
- ZKSCAN7 (zinc finger with KRAB and SCAN domains 7)
- ZNF148 (zinc finger protein 148)
- ZNF175 (zinc finger protein 175)
- ZNF182 (zinc finger protein 182)
- ZNF276 (zinc finger protein 276)
- ZNF382 (zinc finger protein 382)
- ZNF391 (zinc finger protein 391)
- ZNF395 (zinc finger protein 395)
- ZNF454 (zinc finger protein 454)
- ZNF48 (zinc finger protein 48)
- ZNF521 (zinc finger protein 521)
- ZNF526 (zinc finger protein 526)
- ZNF554 (zinc finger protein 554)
- ZNF566 (zinc finger protein 566)
- ZNF606 (zinc finger protein 606)
- ZNF652 (zinc finger protein 652)
- ZNF674 (zinc finger protein 674)
- ZNF750 (zinc finger protein 750)
- ZNF771 (zinc finger protein 771)
- ZNF772 (zinc finger protein 772)
- ZNF786 (zinc finger protein 786)
- ZNF789 (zinc finger protein 789)
- ZNF892
- ZSCAN20 (zinc finger and SCAN domain containing 20)

GO term: DNA-binding transcription factor activity, RNA polymerase II-specific
A DNA-binding transcription factor activity that modulates the transcription of specific gene sets transcribed by RNA polymerase II.
Identifier: GO:0000981
Synonyms: RNA polymerase II transcription factor activity, sequence-specific DNA binding; RNA polymerase II transcription factor activity, sequence-specific transcription regulatory region DNA binding; sequence-specific DNA binding RNA polymerase II transcription factor activity
Parent terms: is a DNA-binding transcription factor activity
Child terms with annotated genes: DNA-binding transcription repressor activity, RNA polymerase II-specific (224); DNA-binding transcription activator activity, RNA polymerase II-specific (349); nuclear receptor activity (57)
